lipoate biosynthetic process
Arabidopsis thaliana, Gene Ontology annotations

The chemical reactions and pathways resulting in the formation of lipoate, 1,2-dithiolane-3-pentanoate, the anion derived from lipoic acid.

Identifier: GO:0009107
Synonyms: lipoate anabolism; lipoate biosynthesis; lipoate formation; lipoate synthesis; lipoic acid anabolism; lipoic acid biosynthesis
Parent terms: is a fatty acid biosynthetic process; is a lipoate metabolic process; is a sulfur compound biosynthetic process
Aspect: biological process
Evidence codes: IBA biological aspect of ancestor; IEA electronic annotation; TAS traceable author statement

Genes annotated directly (2):
- AT5G08415 (Radical SAM superfamily protein): involved in, IEA; IBA
- LIP1: acts upstream of or within, TAS PMID:9808738 | involved in, IEA; IBA
